Medulloblastoma
Homo sapiens, Enrichr library GeDiPNet 2023

Set type: genes associated with a disease
Resource: http://gedipnet.bicnirrh.res.in/

Genes (65):
- APC (APC regulator of Wnt signaling pathway)
- ATM (ATM serine/threonine kinase)
- ATOH1 (atonal bHLH transcription factor 1)
- AXIN1 (axin 1)
- BRCA2 (BRCA2 DNA repair associated)
- BRD2 (bromodomain containing 2)
- BRD3 (bromodomain containing 3)
- BRD4 (bromodomain containing 4)
- CCNE1 (cyclin E1)
- CDK6 (cyclin dependent kinase 6)
- CREBBP (CREB binding lysine acetyltransferase)
- CTNNB1 (catenin beta 1)
- DNMT1 (DNA methyltransferase 1)
- EHMT1 (euchromatic histone lysine methyltransferase 1)
- EP300 (EP300 lysine acetyltransferase)
- ERBB2 (erb-b2 receptor tyrosine kinase 2)
- ESR2 (estrogen receptor 2)
- FBXW7 (F-box and WD repeat domain containing 7)
- FGFR1 (fibroblast growth factor receptor 1)
- FLI1 (Fli-1 proto-oncogene, ETS transcription factor)
- HIC1 (HIC ZBTB transcriptional repressor 1)
- IDH1 (isocitrate dehydrogenase (NADP(+)) 1)
- IRS2 (insulin receptor substrate 2)
- KAT6A (lysine acetyltransferase 6A)
- KDM4B (lysine demethylase 4B)
- KDM4C (lysine demethylase 4C)
- KDM6A (lysine demethylase 6A)
- L3MBTL2 (L3MBTL histone methyl-lysine binding protein 2)
- L3MBTL3 (L3MBTL histone methyl-lysine binding protein 3)
- MLH1 (mutL homolog 1)
- MPL (MPL proto-oncogene, thrombopoietin receptor)
- MSH2 (mutS homolog 2)
- MSH6 (mutS homolog 6)
- MYC (MYC proto-oncogene, bHLH transcription factor)
- MYCL (MYCL proto-oncogene, bHLH transcription factor)
- MYCN (MYCN proto-oncogene, bHLH transcription factor)
- MYCNOS (MYCN opposite strand)
- NBN (nibrin)
- NRAS (NRAS proto-oncogene, GTPase)
- OTX2 (orthodenticle homeobox 2)
- PALB2 (partner and localizer of BRCA2)
- PDGFRA (platelet derived growth factor receptor alpha)
- PIK3CA (phosphatidylinositol-4,5-bisphosphate 3-kinase catalytic subunit alpha)
- PIK3CG (phosphatidylinositol-4,5-bisphosphate 3-kinase catalytic subunit gamma)
- PMS2 (PMS1 homolog 2, mismatch repair system component)
- PRAME (PRAME nuclear receptor transcriptional regulator)
- PTCH1 (patched 1)
- PTCH2 (patched 2)
- RASSF1 (Ras association domain family member 1)
- S100A10 (S100 calcium binding protein A10)
- S100A4 (S100 calcium binding protein A4)
- S100A6 (S100 calcium binding protein A6)
- SCG5 (secretogranin V)
- SCML2 (Scm polycomb group protein like 2)
- SF3B2 (splicing factor 3b subunit 2)
- SKP2 (S-phase kinase associated protein 2)
- SMARCB1 (SWI/SNF related BAF chromatin remodeling complex subunit B1)
- SMO (smoothened, frizzled class receptor)
- SMYD4 (SET and MYND domain containing 4)
- STAT3 (signal transducer and activator of transcription 3)
- STRADA (STE20 related adaptor alpha)
- SUFU (SUFU negative regulator of hedgehog signaling)
- TP53 (tumor protein p53)
- VAV1 (vav guanine nucleotide exchange factor 1)
- WRN (WRN RecQ like helicase)
